Organism: Sus scrofa
Source: Gene Ontology annotations
Aspect: biological process
Evidence codes: IBA biological aspect of ancestor; IEA electronic annotation

Genes annotated directly (2):
- CAD (carbamoyl-phosphate synthetase 2, aspartate transcarbamylase, and dihydroorotase): involved in, IEA; IBA
- DHODH (dihydroorotate dehydrogenase (quinone)): involved in, IEA; IBA

Genes annotated directly: involved in, IEA (5):
MTOR, UMPS, TYMS, CPS1, CMPK1

GO term: 'de novo' pyrimidine nucleobase biosynthetic process
The chemical reactions and pathways resulting in the formation of pyrimidine nucleobases, 1,3-diazine, organic nitrogenous bases, beginning with the synthesis of a pyrimidine ring from simpler precursors.
Identifier: GO:0006207
Synonyms: 'de novo' pyrimidine base anabolism; 'de novo' pyrimidine base biosynthesis; 'de novo' pyrimidine base biosynthetic process; 'de novo' pyrimidine base formation; 'de novo' pyrimidine base synthesis
Parent terms: is a pyrimidine nucleobase biosynthetic process
